Disease: congenital bile acid synthesis defect 3
Species: Xenopus laevis
Database: Alliance of Genome Resources disease annotations
Description: A congenital bile acid synthesis defect characterized by intrahepatic cholestasis, malabsorption of fat and fat-soluble vitamins, and increased serum bilirubin that has material basis in homozygous mutation in the CYP7B1 gene on chromosome 8q12.
Identifier: DOID:0111070
Synonyms: CBAS3; Congenital Bile Acid Synthesis Defect Type 3 (CBAS3); oxysterol 7-alpha-hydroxylase deficiency
Parent terms: is a congenital bile acid synthesis defect
Evidence codes: IEA electronic annotation

Associated genes (1):
- cyp7b1.L (cytochrome P450 family 7 subfamily B member 1 L homeolog): implicated via orthology, IEA based on CYP7B1 (Hsa)
